TRIM67 (Homo sapiens): relations recorded in curated interaction databases (part 1 of 6)

TRIM67 interacts with A4GALT (BioGRID) [PMID 36215168]; AAAS (BioGRID) [PMID 36215168]; AACS (BioGRID) [PMID 36215168]; AAK1 (BioGRID) [PMID 36215168]; AAMP (BioGRID) [PMID 36215168]; AAR2 (BioGRID) [PMID 36215168]; AARS1 (BioGRID) [PMID 36215168]; AARS2 (BioGRID) [PMID 36215168]; AARSD1 (BioGRID) [PMID 36215168]; AASDHPPT (BioGRID) [PMID 36215168]; AASS (BioGRID) [PMID 36215168]; AATF (BioGRID) [PMID 36215168]; ABAT (BioGRID) [PMID 36215168]; ABCA3 (BioGRID) [PMID 36215168]; ABCB10 (BioGRID) [PMID 36215168]; ABCB6 (BioGRID) [PMID 36215168]; ABCB7 (BioGRID) [PMID 36215168]; ABCC1 (BioGRID) [PMID 36215168]; ABCC4 (BioGRID) [PMID 36215168]; ABCD1 (BioGRID) [PMID 36215168]; ABCD3 (BioGRID) [PMID 36215168]; ABCD4 (BioGRID) [PMID 36215168]; ABCE1 (BioGRID) [PMID 36215168]; ABCF1 (BioGRID) [PMID 36215168]; ABCF2 (BioGRID) [PMID 36215168].
TRIM67 interacts with ABCF3 (BioGRID) [PMID 36215168]; ABHD10 (BioGRID) [PMID 36215168]; ABHD11 (BioGRID) [PMID 36215168]; ABHD12 (BioGRID) [PMID 36215168]; ABHD14A-ACY1 (BioGRID) [PMID 36215168]; ABHD14B (BioGRID) [PMID 36215168]; ABHD16A (BioGRID) [PMID 36215168]; ABHD5 (BioGRID) [PMID 36215168]; ABHD6 (BioGRID) [PMID 36215168]; ABI1 (BioGRID) [PMID 36215168]; ABI2 (BioGRID) [PMID 36215168]; ABL2 (BioGRID) [PMID 36215168]; ABR (BioGRID) [PMID 36215168]; ABRAXAS2 (BioGRID) [PMID 36215168]; ACAA1 (BioGRID) [PMID 36215168]; ACAA2 (BioGRID) [PMID 36215168]; ACACA (BioGRID) [PMID 36215168]; ACAD10 (BioGRID) [PMID 36215168]; ACAD11 (BioGRID) [PMID 36215168]; ACAD8 (BioGRID) [PMID 36215168]; ACAD9 (BioGRID) [PMID 36215168]; ACADM (BioGRID) [PMID 36215168]; ACADS (BioGRID) [PMID 36215168]; ACADSB (BioGRID) [PMID 36215168]; ACADVL (BioGRID) [PMID 36215168].
TRIM67 interacts with ACAP2 (BioGRID) [PMID 36215168]; ACAT1 (BioGRID) [PMID 36215168]; ACAT2 (BioGRID) [PMID 36215168]; ACBD3 (BioGRID) [PMID 36215168]; ACBD5 (BioGRID) [PMID 36215168]; ACIN1 (BioGRID) [PMID 36215168]; ACLY (BioGRID) [PMID 36215168]; ACO1 (BioGRID) [PMID 36215168]; ACO2 (BioGRID) [PMID 36215168]; ACOT1 (BioGRID) [PMID 36215168]; ACOT13 (BioGRID) [PMID 36215168]; ACOT2 (BioGRID) [PMID 36215168]; ACOT7 (BioGRID) [PMID 36215168]; ACOT8 (BioGRID) [PMID 36215168]; ACOT9 (BioGRID) [PMID 36215168]; ACOX1 (BioGRID) [PMID 36215168]; ACOX3 (BioGRID) [PMID 36215168]; ACP1 (BioGRID) [PMID 36215168]; ACP2 (BioGRID) [PMID 36215168]; ACSF2 (BioGRID) [PMID 36215168]; ACSF3 (BioGRID) [PMID 36215168]; ACSL1 (BioGRID) [PMID 36215168]; ACSL3 (BioGRID) [PMID 36215168]; ACSL4 (BioGRID) [PMID 36215168]; ACSS1 (BioGRID) [PMID 36215168].
TRIM67 interacts with ACSS2 (BioGRID) [PMID 36215168]; ACTA1 (BioGRID) [PMID 36215168]; ACTA2 (BioGRID) [PMID 36215168]; ACTB (BioGRID) [PMID 36215168]; ACTC1 (BioGRID) [PMID 36215168]; ACTG1 (BioGRID) [PMID 36215168]; ACTG2 (BioGRID) [PMID 36215168]; ACTL6A (BioGRID) [PMID 36215168]; ACTL6B (BioGRID) [PMID 36215168]; ACTN1 (BioGRID) [PMID 36215168]; ACTN4 (BioGRID) [PMID 36215168]; ACTR10 (BioGRID) [PMID 36215168]; ACTR1A (BioGRID) [PMID 36215168]; ACTR1B (BioGRID) [PMID 36215168]; ACTR2 (BioGRID) [PMID 36215168]; ACTR3 (BioGRID) [PMID 36215168]; ACY1 (BioGRID) [PMID 36215168]; ACYP1 (BioGRID) [PMID 36215168]; ADA (BioGRID) [PMID 36215168]; ADAM10 (BioGRID) [PMID 36215168]; ADAM17 (BioGRID) [PMID 36215168]; ADAM9 (BioGRID) [PMID 36215168]; ADAR (BioGRID) [PMID 36215168]; ADARB1 (BioGRID) [PMID 36215168]; ADD1 (BioGRID) [PMID 36215168].
TRIM67 interacts with ADD2 (BioGRID) [PMID 36215168]; ADD3 (BioGRID) [PMID 36215168]; ADGRE5 (BioGRID) [PMID 36215168]; ADGRG1 (BioGRID) [PMID 36215168]; ADH5 (BioGRID) [PMID 36215168]; ADI1 (BioGRID) [PMID 36215168]; ADISSP (BioGRID) [PMID 36215168]; ADK (BioGRID) [PMID 36215168]; ADNP (BioGRID) [PMID 36215168]; ADPGK (BioGRID) [PMID 36215168]; ADPRS (BioGRID) [PMID 36215168]; ADRM1 (BioGRID) [PMID 36215168]; ADSL (BioGRID) [PMID 36215168]; ADSS1 (BioGRID) [PMID 36215168]; ADSS2 (BioGRID) [PMID 36215168]; AFAP1 (BioGRID) [PMID 36215168]; AFDN (BioGRID) [PMID 36215168]; AFG2A (BioGRID) [PMID 36215168]; AFG2B (BioGRID) [PMID 36215168]; AFG3L2 (BioGRID) [PMID 36215168]; AFTPH (BioGRID) [PMID 36215168]; AGAP1 (BioGRID) [PMID 36215168]; AGAP3 (BioGRID) [PMID 36215168]; AGFG1 (BioGRID) [PMID 36215168]; AGK (BioGRID) [PMID 36215168].
TRIM67 interacts with AGL (BioGRID) [PMID 36215168]; AGO1 (BioGRID) [PMID 36215168]; AGO2 (BioGRID) [PMID 36215168]; AGO3 (BioGRID) [PMID 36215168]; AGPAT1 (BioGRID) [PMID 36215168]; AGPAT4 (BioGRID) [PMID 36215168]; AGPAT5 (BioGRID) [PMID 36215168]; AGPS (BioGRID) [PMID 36215168]; AGRN (BioGRID) [PMID 36215168]; AGT (BioGRID) [PMID 36215168]; AGTPBP1 (BioGRID) [PMID 36215168]; AHCTF1 (BioGRID) [PMID 36215168]; AHCY (BioGRID) [PMID 36215168]; AHCYL1 (BioGRID) [PMID 36215168]; AHCYL2 (BioGRID) [PMID 36215168]; AHNAK (BioGRID) [PMID 36215168]; AHNAK2 (BioGRID) [PMID 36215168]; AHSA1 (BioGRID) [PMID 36215168]; AIDA (BioGRID) [PMID 36215168]; AIFM1 (BioGRID) [PMID 36215168]; AIFM2 (BioGRID) [PMID 36215168]; AIMP1 (BioGRID) [PMID 36215168]; AIMP2 (BioGRID) [PMID 36215168]; AIP (BioGRID) [PMID 36215168]; AJUBA (BioGRID) [PMID 36215168].
TRIM67 interacts with AK1 (BioGRID) [PMID 36215168]; AK2 (BioGRID) [PMID 36215168]; AK3 (BioGRID) [PMID 36215168]; AK4 (BioGRID) [PMID 36215168]; AKAP1 (BioGRID) [PMID 36215168]; AKAP11 (BioGRID) [PMID 36215168]; AKAP12 (BioGRID) [PMID 36215168]; AKAP13 (BioGRID) [PMID 36215168]; AKAP8 (BioGRID) [PMID 36215168]; AKAP8L (BioGRID) [PMID 36215168]; AKAP9 (BioGRID) [PMID 36215168]; AKR1A1 (BioGRID) [PMID 36215168]; AKR1B1 (BioGRID) [PMID 36215168]; AKR1C3 (BioGRID) [PMID 36215168]; AKR7A2 (BioGRID) [PMID 36215168]; AKT1 (BioGRID) [PMID 36215168]; AKT2 (BioGRID) [PMID 36215168]; ALAD (BioGRID) [PMID 36215168]; ALB (BioGRID) [PMID 36215168]; ALCAM (BioGRID) [PMID 36215168]; ALDH16A1 (BioGRID) [PMID 36215168]; ALDH18A1 (BioGRID) [PMID 36215168]; ALDH1B1 (BioGRID) [PMID 36215168]; ALDH1L2 (BioGRID) [PMID 36215168]; ALDH2 (BioGRID) [PMID 36215168].
TRIM67 interacts with ALDH3A1 (BioGRID) [PMID 36215168]; ALDH3A2 (BioGRID) [PMID 36215168]; ALDH4A1 (BioGRID) [PMID 36215168]; ALDH5A1 (BioGRID) [PMID 36215168]; ALDH6A1 (BioGRID) [PMID 36215168]; ALDH7A1 (BioGRID) [PMID 36215168]; ALDH9A1 (BioGRID) [PMID 36215168]; ALDOA (BioGRID) [PMID 36215168]; ALDOC (BioGRID) [PMID 36215168]; ALG1 (BioGRID) [PMID 36215168]; ALG11 (BioGRID) [PMID 36215168]; ALG12 (BioGRID) [PMID 36215168]; ALG2 (BioGRID) [PMID 36215168]; ALG5 (BioGRID) [PMID 36215168]; ALG9 (BioGRID) [PMID 36215168]; ALKBH4 (BioGRID) [PMID 36215168]; ALKBH5 (BioGRID) [PMID 36215168]; ALS2 (BioGRID) [PMID 36215168]; ALYREF (BioGRID) [PMID 36215168]; AMDHD2 (BioGRID) [PMID 36215168]; AMFR (BioGRID) [PMID 36215168]; AMOT (BioGRID) [PMID 36215168]; AMOTL2 (BioGRID) [PMID 36215168]; AMPD2 (BioGRID) [PMID 36215168]; ANAPC1 (BioGRID) [PMID 36215168].
TRIM67 interacts with ANAPC2 (BioGRID) [PMID 36215168]; ANAPC4 (BioGRID) [PMID 36215168]; ANAPC5 (BioGRID) [PMID 36215168]; ANAPC7 (BioGRID) [PMID 36215168]; ANK1 (BioGRID) [PMID 36215168]; ANK2 (BioGRID) [PMID 36215168]; ANK3 (BioGRID) [PMID 36215168]; ANKFY1 (BioGRID) [PMID 36215168]; ANKHD1 (BioGRID) [PMID 36215168]; ANKLE2 (BioGRID) [PMID 36215168]; ANKMY2 (BioGRID) [PMID 36215168]; ANKRD13A (BioGRID) [PMID 36215168]; ANKRD17 (BioGRID) [PMID 36215168]; ANKRD28 (BioGRID) [PMID 36215168]; ANKRD44 (BioGRID) [PMID 36215168]; ANKRD50 (BioGRID) [PMID 36215168]; ANKRD52 (BioGRID) [PMID 36215168]; ANLN (BioGRID) [PMID 36215168]; ANO10 (BioGRID) [PMID 36215168]; ANO6 (BioGRID) [PMID 36215168]; ANP32A (BioGRID) [PMID 36215168]; ANP32B (BioGRID) [PMID 36215168]; ANP32E (BioGRID) [PMID 36215168]; ANTXR2 (BioGRID) [PMID 36215168]; ANXA1 (BioGRID) [PMID 36215168].
TRIM67 interacts with ANXA11 (BioGRID) [PMID 36215168]; ANXA2 (BioGRID) [PMID 36215168]; ANXA4 (BioGRID) [PMID 36215168]; ANXA5 (BioGRID) [PMID 36215168]; ANXA6 (BioGRID) [PMID 36215168]; ANXA7 (BioGRID) [PMID 36215168]; AP1B1 (BioGRID) [PMID 36215168]; AP1G1 (BioGRID) [PMID 36215168]; AP1M1 (BioGRID) [PMID 36215168]; AP1S1 (BioGRID) [PMID 36215168]; AP1S2 (BioGRID) [PMID 36215168]; AP2A1 (BioGRID) [PMID 36215168]; AP2A2 (BioGRID) [PMID 36215168]; AP2B1 (BioGRID) [PMID 36215168]; AP2M1 (BioGRID) [PMID 36215168]; AP3B1 (BioGRID) [PMID 36215168]; AP3D1 (BioGRID) [PMID 36215168]; AP3M1 (BioGRID) [PMID 36215168]; AP3M2 (BioGRID) [PMID 36215168]; AP3S1 (BioGRID) [PMID 36215168]; APAF1 (BioGRID) [PMID 36215168]; APBA2 (BioGRID) [PMID 36215168]; APBB1 (BioGRID) [PMID 36215168]; APC (BioGRID) [PMID 36215168]; APEH (BioGRID) [PMID 36215168].
TRIM67 interacts with APEX1 (BioGRID) [PMID 36215168]; API5 (BioGRID) [PMID 36215168]; APLP2 (BioGRID) [PMID 36215168]; APMAP (BioGRID) [PMID 36215168]; APOBEC3B (BioGRID) [PMID 36215168]; APOBEC3D (BioGRID) [PMID 36215168]; APOBEC3G (BioGRID) [PMID 36215168]; APOE (BioGRID) [PMID 36215168]; APP (BioGRID) [PMID 36215168]; APPL1 (BioGRID) [PMID 36215168]; APPL2 (BioGRID) [PMID 36215168]; APRT (BioGRID) [PMID 36215168]; AQR (BioGRID) [PMID 36215168]; ARAF (BioGRID) [PMID 36215168]; ARAP1 (BioGRID) [PMID 36215168]; ARAP3 (BioGRID) [PMID 36215168]; ARCN1 (BioGRID) [PMID 36215168]; ARF1 (BioGRID) [PMID 36215168]; ARF3 (BioGRID) [PMID 36215168]; ARF4 (BioGRID) [PMID 36215168]; ARF5 (BioGRID) [PMID 36215168]; ARF6 (BioGRID) [PMID 36215168]; ARFGAP1 (BioGRID) [PMID 36215168]; ARFGAP2 (BioGRID) [PMID 36215168]; ARFGAP3 (BioGRID) [PMID 36215168].
TRIM67 interacts with ARFGEF1 (BioGRID) [PMID 36215168]; ARFGEF2 (BioGRID) [PMID 36215168]; ARFIP1 (BioGRID) [PMID 36215168]; ARFIP2 (BioGRID) [PMID 36215168]; ARHGAP1 (BioGRID) [PMID 36215168]; ARHGAP12 (BioGRID) [PMID 36215168]; ARHGAP17 (BioGRID) [PMID 36215168]; ARHGAP18 (BioGRID) [PMID 36215168]; ARHGAP23 (BioGRID) [PMID 36215168]; ARHGAP35 (BioGRID) [PMID 36215168]; ARHGAP5 (BioGRID) [PMID 36215168]; ARHGDIA (BioGRID) [PMID 36215168]; ARHGEF1 (BioGRID) [PMID 36215168]; ARHGEF10 (BioGRID) [PMID 36215168]; ARHGEF11 (BioGRID) [PMID 36215168]; ARHGEF12 (BioGRID) [PMID 36215168]; ARHGEF18 (BioGRID) [PMID 36215168]; ARHGEF2 (BioGRID) [PMID 36215168]; ARHGEF40 (BioGRID) [PMID 36215168]; ARHGEF6 (BioGRID) [PMID 36215168]; ARHGEF7 (BioGRID) [PMID 36215168]; ARHGEF9 (BioGRID) [PMID 36215168]; ARID1A (BioGRID) [PMID 36215168]; ARID2 (BioGRID) [PMID 36215168]; ARIH1 (BioGRID) [PMID 36215168].
TRIM67 interacts with ARIH2 (BioGRID) [PMID 36215168]; ARL1 (BioGRID) [PMID 36215168]; ARL2 (BioGRID) [PMID 36215168]; ARL2-SNX15 (BioGRID) [PMID 36215168]; ARL3 (BioGRID) [PMID 36215168]; ARL6IP4 (BioGRID) [PMID 36215168]; ARL6IP5 (BioGRID) [PMID 36215168]; ARL8A (BioGRID) [PMID 36215168]; ARL8B (BioGRID) [PMID 36215168]; ARMC1 (BioGRID) [PMID 36215168]; ARMC10 (BioGRID) [PMID 36215168]; ARMC6 (BioGRID) [PMID 36215168]; ARMC8 (BioGRID) [PMID 36215168]; ARMCX3 (BioGRID) [PMID 36215168]; ARMH3 (BioGRID) [PMID 36215168]; ARMT1 (BioGRID) [PMID 36215168]; ARPC1A (BioGRID) [PMID 36215168]; ARPC1B (BioGRID) [PMID 36215168]; ARPC2 (BioGRID) [PMID 36215168]; ARPC3 (BioGRID) [PMID 36215168]; ARPC4 (BioGRID) [PMID 36215168]; ARPC5 (BioGRID) [PMID 36215168]; ARRB1 (BioGRID) [PMID 36215168]; ARRB2 (BioGRID) [PMID 36215168]; ARSA (BioGRID) [PMID 36215168].
TRIM67 interacts with ARSD (BioGRID) [PMID 36215168]; ARVCF (BioGRID) [PMID 36215168]; AS3MT (BioGRID) [PMID 36215168]; ASAH1 (BioGRID) [PMID 36215168]; ASAP1 (BioGRID) [PMID 36215168]; ASAP2 (BioGRID) [PMID 36215168]; ASAP3 (BioGRID) [PMID 36215168]; ASB6 (BioGRID) [PMID 36215168]; ASCC1 (BioGRID) [PMID 36215168]; ASCC2 (BioGRID) [PMID 36215168]; ASCC3 (BioGRID) [PMID 36215168]; ASF1A (BioGRID) [PMID 36215168]; ASH2L (BioGRID) [PMID 36215168]; ASL (BioGRID) [PMID 36215168]; ASMTL (BioGRID) [PMID 36215168]; ASNS (BioGRID) [PMID 36215168]; ASPH (BioGRID) [PMID 36215168]; ASPSCR1 (BioGRID) [PMID 36215168]; ASS1 (BioGRID) [PMID 36215168]; ATAD1 (BioGRID) [PMID 36215168]; ATAD2 (BioGRID) [PMID 36215168]; ATAD3A (BioGRID) [PMID 36215168]; ATAT1 (BioGRID) [PMID 36215168]; ATE1 (BioGRID) [PMID 36215168]; ATF1 (BioGRID) [PMID 36215168].
TRIM67 interacts with ATF7IP (BioGRID) [PMID 36215168]; ATG16L1 (BioGRID) [PMID 36215168]; ATG3 (BioGRID) [PMID 36215168]; ATG4B (BioGRID) [PMID 36215168]; ATG7 (BioGRID) [PMID 36215168]; ATG9A (BioGRID) [PMID 36215168]; ATIC (BioGRID) [PMID 36215168]; ATL1 (BioGRID) [PMID 36215168]; ATL2 (BioGRID) [PMID 36215168]; ATL3 (BioGRID) [PMID 36215168]; ATM (BioGRID) [PMID 36215168]; ATOX1 (BioGRID) [PMID 36215168]; ATP11C (BioGRID) [PMID 36215168]; ATP13A1 (BioGRID) [PMID 36215168]; ATP13A2 (BioGRID) [PMID 36215168]; ATP13A3 (BioGRID) [PMID 36215168]; ATP1A1 (BioGRID) [PMID 36215168]; ATP1A2 (BioGRID) [PMID 36215168]; ATP1A3 (BioGRID) [PMID 36215168]; ATP1B1 (BioGRID) [PMID 36215168]; ATP1B2 (BioGRID) [PMID 36215168]; ATP1B3 (BioGRID) [PMID 36215168]; ATP2A2 (BioGRID) [PMID 36215168]; ATP2B1 (BioGRID) [PMID 36215168]; ATP2B3 (BioGRID) [PMID 36215168].
TRIM67 interacts with ATP2B4 (BioGRID) [PMID 36215168]; ATP2C1 (BioGRID) [PMID 36215168]; ATP5F1A (BioGRID) [PMID 36215168]; ATP5F1B (BioGRID) [PMID 36215168]; ATP5F1C (BioGRID) [PMID 36215168]; ATP5F1D (BioGRID) [PMID 36215168]; ATP5MF-PTCD1 (BioGRID) [PMID 36215168]; ATP5MG (BioGRID) [PMID 36215168]; ATP5PB (BioGRID) [PMID 36215168]; ATP5PD (BioGRID) [PMID 36215168]; ATP5PO (BioGRID) [PMID 36215168]; ATP6AP1 (BioGRID) [PMID 36215168]; ATP6AP2 (BioGRID) [PMID 36215168]; ATP6V0A1 (BioGRID) [PMID 36215168]; ATP6V0A2 (BioGRID) [PMID 36215168]; ATP6V0D1 (BioGRID) [PMID 36215168]; ATP6V1A (BioGRID) [PMID 36215168]; ATP6V1B2 (BioGRID) [PMID 36215168]; ATP6V1C1 (BioGRID) [PMID 36215168]; ATP6V1D (BioGRID) [PMID 36215168]; ATP6V1E1 (BioGRID) [PMID 36215168]; ATP6V1G1 (BioGRID) [PMID 36215168]; ATP6V1G2 (BioGRID) [PMID 36215168]; ATP6V1G2-DDX39B (BioGRID) [PMID 36215168]; ATP6V1H (BioGRID) [PMID 36215168].
TRIM67 interacts with ATP9A (BioGRID) [PMID 36215168]; ATPAF1 (BioGRID) [PMID 36215168]; ATPAF2 (BioGRID) [PMID 36215168]; ATRN (BioGRID) [PMID 36215168]; ATRX (BioGRID) [PMID 36215168]; ATXN10 (BioGRID) [PMID 36215168]; ATXN2 (BioGRID) [PMID 36215168]; ATXN2L (BioGRID) [PMID 36215168]; ATXN3 (BioGRID) [PMID 36215168]; AUP1 (BioGRID) [PMID 36215168]; AURKA (BioGRID) [PMID 36215168]; AURKB (BioGRID) [PMID 36215168]; AVEN (BioGRID) [PMID 36215168]; AVL9 (BioGRID) [PMID 36215168]; AXL (BioGRID) [PMID 36215168]; B3GAT3 (BioGRID) [PMID 36215168]; B4GALT5 (BioGRID) [PMID 36215168]; B4GAT1 (BioGRID) [PMID 36215168]; BABAM1 (BioGRID) [PMID 36215168]; BABAM2 (BioGRID) [PMID 36215168]; BACH1 (BioGRID) [PMID 36215168]; BAG2 (BioGRID) [PMID 36215168]; BAG3 (BioGRID) [PMID 36215168]; BAG5 (BioGRID) [PMID 36215168]; BAG6 (BioGRID) [PMID 36215168].
TRIM67 interacts with BAIAP2 (BioGRID) [PMID 36215168]; BANF1 (BioGRID) [PMID 36215168]; BAP1 (BioGRID) [PMID 36215168]; BASP1 (BioGRID) [PMID 36215168]; BAX (BioGRID) [PMID 36215168]; BAZ1A (BioGRID) [PMID 36215168]; BAZ1B (BioGRID) [PMID 36215168]; BCAM (BioGRID) [PMID 36215168]; BCAP29 (BioGRID) [PMID 36215168]; BCAP31 (BioGRID) [PMID 36215168]; BCAR1 (BioGRID) [PMID 36215168]; BCAR3 (BioGRID) [PMID 36215168]; BCAS2 (BioGRID) [PMID 36215168]; BCAT1 (BioGRID) [PMID 36215168]; BCAT2 (BioGRID) [PMID 36215168]; BCCIP (BioGRID) [PMID 36215168]; BCHE (BioGRID) [PMID 36215168]; BCKDHA (BioGRID) [PMID 36215168]; BCKDHB (BioGRID) [PMID 36215168]; BCKDK (BioGRID) [PMID 36215168]; BCL2L13 (BioGRID) [PMID 36215168]; BCLAF1 (BioGRID) [PMID 36215168]; BCR (BioGRID) [PMID 36215168]; BCS1L (BioGRID) [PMID 36215168]; BDH1 (BioGRID) [PMID 36215168].
TRIM67 interacts with BDH2 (BioGRID) [PMID 36215168]; BECN1 (BioGRID) [PMID 36215168]; BICD1 (BioGRID) [PMID 36215168]; BICD2 (BioGRID) [PMID 36215168]; BID (BioGRID) [PMID 36215168]; BIN1 (BioGRID) [PMID 36215168]; BIN3 (BioGRID) [PMID 36215168]; BIRC6 (BioGRID) [PMID 36215168]; BLMH (BioGRID) [PMID 36215168]; BLTP2 (BioGRID) [PMID 36215168]; BLVRA (BioGRID) [PMID 36215168]; BLVRB (BioGRID) [PMID 36215168]; BMI1 (BioGRID) [PMID 36215168]; BMP2K (BioGRID) [PMID 36215168]; BMS1 (BioGRID) [PMID 36215168]; BOLA2 (BioGRID) [PMID 36215168]; BOLA2B (BioGRID) [PMID 36215168]; BOP1 (BioGRID) [PMID 36215168]; BPGM (BioGRID) [PMID 36215168]; BPHL (BioGRID) [PMID 36215168]; BPNT1 (BioGRID) [PMID 36215168]; BPNT2 (BioGRID) [PMID 36215168]; BPTF (BioGRID) [PMID 36215168]; BRAT1 (BioGRID) [PMID 36215168]; BRCC3 (BioGRID) [PMID 36215168].
TRIM67 interacts with BRD2 (BioGRID) [PMID 36215168]; BRD4 (BioGRID) [PMID 36215168]; BRF1 (BioGRID) [PMID 36215168]; BRIX1 (BioGRID) [PMID 36215168]; BROX (BioGRID) [PMID 36215168]; BSG (BioGRID) [PMID 36215168]; BTAF1 (BioGRID) [PMID 36215168]; BTF3 (BioGRID) [PMID 36215168]; BTF3L4 (BioGRID) [PMID 36215168]; BUB1B (BioGRID) [PMID 36215168]; BUB3 (BioGRID) [PMID 36215168]; BUD23 (BioGRID) [PMID 36215168]; BUD31 (BioGRID) [PMID 36215168]; BYSL (BioGRID) [PMID 36215168]; BZW1 (BioGRID) [PMID 36215168]; BZW2 (BioGRID) [PMID 36215168]; C11orf54 (BioGRID) [PMID 36215168]; C11orf58 (BioGRID) [PMID 36215168]; C11orf68 (BioGRID) [PMID 36215168]; C17orf75 (BioGRID) [PMID 36215168]; C1QBP (BioGRID) [PMID 36215168]; C1orf35 (BioGRID) [PMID 36215168]; C2CD5 (BioGRID) [PMID 36215168]; C5orf22 (BioGRID) [PMID 36215168]; C7orf50 (BioGRID) [PMID 36215168].
TRIM67 interacts with C8orf82 (BioGRID) [PMID 36215168]; CA12 (BioGRID) [PMID 36215168]; CAB39 (BioGRID) [PMID 36215168]; CACHD1 (BioGRID) [PMID 36215168]; CACNA2D1 (BioGRID) [PMID 36215168]; CACTIN (BioGRID) [PMID 36215168]; CACYBP (BioGRID) [PMID 36215168]; CAD (BioGRID) [PMID 36215168]; CADM1 (BioGRID) [PMID 36215168]; CADM4 (BioGRID) [PMID 36215168]; CALB1 (BioGRID) [PMID 36215168]; CALCOCO1 (BioGRID) [PMID 36215168]; CALCOCO2 (BioGRID) [PMID 36215168]; CALD1 (BioGRID) [PMID 36215168]; CALM1 (BioGRID) [PMID 36215168]; CALM2 (BioGRID) [PMID 36215168]; CALM3 (BioGRID) [PMID 36215168]; CALR (BioGRID) [PMID 36215168]; CALU (BioGRID) [PMID 36215168]; CAMK1 (BioGRID) [PMID 36215168]; CAMK2A (BioGRID) [PMID 36215168]; CAMK2D (BioGRID) [PMID 36215168]; CAMK2G (BioGRID) [PMID 36215168]; CAMK4 (BioGRID) [PMID 36215168]; CAMLG (BioGRID) [PMID 36215168].
TRIM67 interacts with CAMSAP1 (BioGRID) [PMID 36215168]; CAMSAP2 (BioGRID) [PMID 36215168]; CAND1 (BioGRID) [PMID 36215168]; CAND2 (BioGRID) [PMID 36215168]; CANX (BioGRID) [PMID 36215168]; CAP1 (BioGRID) [PMID 36215168]; CAP2 (BioGRID) [PMID 36215168]; CAPG (BioGRID) [PMID 36215168]; CAPN1 (BioGRID) [PMID 36215168]; CAPN2 (BioGRID) [PMID 36215168]; CAPN5 (BioGRID) [PMID 36215168]; CAPNS1 (BioGRID) [PMID 36215168]; CAPRIN1 (BioGRID) [PMID 36215168]; CAPZA1 (BioGRID) [PMID 36215168]; CAPZA2 (BioGRID) [PMID 36215168]; CAPZB (BioGRID) [PMID 36215168]; CARHSP1 (BioGRID) [PMID 36215168]; CARM1 (BioGRID) [PMID 36215168]; CARMIL1 (BioGRID) [PMID 36215168]; CARS1 (BioGRID) [PMID 36215168]; CARS2 (BioGRID) [PMID 36215168]; CASC3 (BioGRID) [PMID 36215168]; CASK (BioGRID) [PMID 36215168]; CASKIN2 (BioGRID) [PMID 36215168]; CASP1 (BioGRID) [PMID 36215168].
TRIM67 interacts with CASP2 (BioGRID) [PMID 36215168]; CASP3 (BioGRID) [PMID 36215168]; CASP6 (BioGRID) [PMID 36215168]; CASP7 (BioGRID) [PMID 36215168]; CASP8 (BioGRID) [PMID 36215168]; CAST (BioGRID) [PMID 36215168]; CASTOR2 (BioGRID) [PMID 36215168]; CAT (BioGRID) [PMID 36215168]; CAV1 (BioGRID) [PMID 36215168]; CAVIN1 (BioGRID) [PMID 36215168]; CAVIN2 (BioGRID) [PMID 36215168]; CBL (BioGRID) [PMID 36215168]; CBR1 (BioGRID) [PMID 36215168]; CBR3 (BioGRID) [PMID 36215168]; CBS (BioGRID) [PMID 36215168]; CBX1 (BioGRID) [PMID 36215168]; CBX3 (BioGRID) [PMID 36215168]; CBX5 (BioGRID) [PMID 36215168]; CC2D1A (BioGRID) [PMID 36215168]; CCAR1 (BioGRID) [PMID 36215168]; CCAR2 (BioGRID) [PMID 36215168]; CCDC124 (BioGRID) [PMID 36215168]; CCDC134 (BioGRID) [PMID 36215168]; CCDC22 (BioGRID) [PMID 36215168]; CCDC25 (BioGRID) [PMID 36215168].
TRIM67 interacts with CCDC47 (BioGRID) [PMID 36215168]; CCDC50 (BioGRID) [PMID 36215168]; CCDC51 (BioGRID) [PMID 36215168]; CCDC6 (BioGRID) [PMID 36215168]; CCDC82 (BioGRID) [PMID 36215168]; CCDC86 (BioGRID) [PMID 36215168]; CCDC88A (BioGRID) [PMID 36215168]; CCDC93 (BioGRID) [PMID 36215168]; CCM2 (BioGRID) [PMID 36215168]; CCNA2 (BioGRID) [PMID 36215168]; CCNB1 (BioGRID) [PMID 36215168]; CCND2 (BioGRID) [PMID 36215168]; CCNK (BioGRID) [PMID 36215168]; CCNL1 (BioGRID) [PMID 36215168]; CCNT1 (BioGRID) [PMID 36215168]; CCS (BioGRID) [PMID 36215168]; CCT2 (BioGRID) [PMID 36215168]; CCT3 (BioGRID) [PMID 36215168]; CCT4 (BioGRID) [PMID 36215168]; CCT5 (BioGRID) [PMID 36215168]; CCT6A (BioGRID) [PMID 36215168]; CCT7 (BioGRID) [PMID 36215168]; CCT8 (BioGRID) [PMID 36215168]; CCZ1 (BioGRID) [PMID 36215168]; CCZ1B (BioGRID) [PMID 36215168].
TRIM67 interacts with CD151 (BioGRID) [PMID 36215168]; CD276 (BioGRID) [PMID 36215168]; CD2AP (BioGRID) [PMID 36215168]; CD2BP2 (BioGRID) [PMID 36215168]; CD44 (BioGRID) [PMID 36215168]; CD47 (BioGRID) [PMID 36215168]; CD59 (BioGRID) [PMID 36215168]; CD63 (BioGRID) [PMID 36215168]; CD81 (BioGRID) [PMID 36215168]; CD9 (BioGRID) [PMID 36215168]; CD99 (BioGRID) [PMID 36215168]; CDAN1 (BioGRID) [PMID 36215168]; CDC16 (BioGRID) [PMID 36215168]; CDC20 (BioGRID) [PMID 36215168]; CDC23 (BioGRID) [PMID 36215168]; CDC27 (BioGRID) [PMID 36215168]; CDC34 (BioGRID) [PMID 36215168]; CDC37 (BioGRID) [PMID 36215168]; CDC40 (BioGRID) [PMID 36215168]; CDC42 (BioGRID) [PMID 36215168]; CDC42BPA (BioGRID) [PMID 36215168]; CDC42BPB (BioGRID) [PMID 36215168]; CDC5L (BioGRID) [PMID 36215168]; CDC73 (BioGRID) [PMID 36215168]; CDH13 (BioGRID) [PMID 36215168].
TRIM67 interacts with CDH2 (BioGRID) [PMID 36215168]; CDIPT (BioGRID) [PMID 36215168]; CDK1 (BioGRID) [PMID 36215168]; CDK11A (BioGRID) [PMID 36215168]; CDK11B (BioGRID) [PMID 36215168]; CDK12 (BioGRID) [PMID 36215168]; CDK17 (BioGRID) [PMID 36215168]; CDK18 (BioGRID) [PMID 36215168]; CDK2 (BioGRID) [PMID 36215168]; CDK4 (BioGRID) [PMID 36215168]; CDK5 (BioGRID) [PMID 36215168]; CDK5RAP1 (BioGRID) [PMID 36215168]; CDK5RAP3 (BioGRID) [PMID 36215168]; CDK6 (BioGRID) [PMID 36215168]; CDK7 (BioGRID) [PMID 36215168]; CDK9 (BioGRID) [PMID 36215168]; CDKAL1 (BioGRID) [PMID 36215168]; CDKN2AIP (BioGRID) [PMID 36215168]; CDKN2C (BioGRID) [PMID 36215168]; CDS2 (BioGRID) [PMID 36215168]; CDSN (BioGRID) [PMID 36215168]; CDV3 (BioGRID) [PMID 36215168]; CEBPZ (BioGRID) [PMID 36215168]; CELF1 (BioGRID) [PMID 36215168]; CELF2 (BioGRID) [PMID 36215168].
TRIM67 interacts with CELSR1 (BioGRID) [PMID 36215168]; CEMIP2 (BioGRID) [PMID 36215168]; CEND1 (BioGRID) [PMID 36215168]; CENPF (BioGRID) [PMID 36215168]; CENPV (BioGRID) [PMID 36215168]; CEP131 (BioGRID) [PMID 36215168]; CEP170 (BioGRID) [PMID 36215168]; CEP250 (BioGRID) [PMID 36215168]; CEP41 (BioGRID) [PMID 36215168]; CEP55 (BioGRID) [PMID 36215168]; CEP85 (BioGRID) [PMID 36215168]; CEP97 (BioGRID) [PMID 36215168]; CERS1 (BioGRID) [PMID 36215168]; CERS2 (BioGRID) [PMID 36215168]; CERS6 (BioGRID) [PMID 36215168]; CERT1 (BioGRID) [PMID 36215168]; CETN2 (BioGRID) [PMID 36215168]; CFAP20 (BioGRID) [PMID 36215168]; CFAP298 (BioGRID) [PMID 36215168]; CFDP1 (BioGRID) [PMID 36215168]; CFL1 (BioGRID) [PMID 36215168]; CFL2 (BioGRID) [PMID 36215168]; CGN (BioGRID) [PMID 36215168]; CGNL1 (BioGRID) [PMID 36215168]; CHAF1B (BioGRID) [PMID 36215168].
TRIM67 interacts with CHAMP1 (BioGRID) [PMID 36215168]; CHCHD3 (BioGRID) [PMID 36215168]; CHD1 (BioGRID) [PMID 36215168]; CHD1L (BioGRID) [PMID 36215168]; CHD2 (BioGRID) [PMID 36215168]; CHD4 (BioGRID) [PMID 36215168]; CHDH (BioGRID) [PMID 36215168]; CHEK1 (BioGRID) [PMID 36215168]; CHERP (BioGRID) [PMID 36215168]; CHI3L1 (BioGRID) [PMID 36215168]; CHID1 (BioGRID) [PMID 36215168]; CHKA (BioGRID) [PMID 36215168]; CHKB (BioGRID) [PMID 36215168]; CHM (BioGRID) [PMID 36215168]; CHML (BioGRID) [PMID 36215168]; CHMP2A (BioGRID) [PMID 36215168]; CHMP4B (BioGRID) [PMID 36215168]; CHMP6 (BioGRID) [PMID 36215168]; CHMP7 (BioGRID) [PMID 36215168]; CHORDC1 (BioGRID) [PMID 36215168]; CHP1 (BioGRID) [PMID 36215168]; CHPF (BioGRID) [PMID 36215168]; CHST14 (BioGRID) [PMID 36215168]; CHST6 (BioGRID) [PMID 36215168]; CHTF18 (BioGRID) [PMID 36215168].
TRIM67 interacts with CHTOP (BioGRID) [PMID 36215168]; CHUK (BioGRID) [PMID 36215168]; CIAO1 (BioGRID) [PMID 36215168]; CIAO3 (BioGRID) [PMID 36215168]; CIAPIN1 (BioGRID) [PMID 36215168]; CIP2A (BioGRID) [PMID 36215168]; CIRBP (BioGRID) [PMID 36215168]; CISD1 (BioGRID) [PMID 36215168]; CISD2 (BioGRID) [PMID 36215168]; CIT (BioGRID) [PMID 36215168]; CKAP2 (BioGRID) [PMID 36215168]; CKAP4 (BioGRID) [PMID 36215168]; CKAP5 (BioGRID) [PMID 36215168]; CKB (BioGRID) [PMID 36215168]; CKMT1A (BioGRID) [PMID 36215168]; CKMT1B (BioGRID) [PMID 36215168]; CLASP1 (BioGRID) [PMID 36215168]; CLASP2 (BioGRID) [PMID 36215168]; CLASRP (BioGRID) [PMID 36215168]; CLCC1 (BioGRID) [PMID 36215168]; CLCN3 (BioGRID) [PMID 36215168]; CLCN6 (BioGRID) [PMID 36215168]; CLCN7 (BioGRID) [PMID 36215168]; CLIC1 (BioGRID) [PMID 36215168]; CLIC4 (BioGRID) [PMID 36215168].
TRIM67 interacts with CLINT1 (BioGRID) [PMID 36215168]; CLIP1 (BioGRID) [PMID 36215168]; CLIP2 (BioGRID) [PMID 36215168]; CLMN (BioGRID) [PMID 36215168]; CLNS1A (BioGRID) [PMID 36215168]; CLP1 (BioGRID) [PMID 36215168]; CLPB (BioGRID) [PMID 36215168]; CLPP (BioGRID) [PMID 36215168]; CLPTM1 (BioGRID) [PMID 36215168]; CLPTM1L (BioGRID) [PMID 36215168]; CLPX (BioGRID) [PMID 36215168]; CLTA (BioGRID) [PMID 36215168]; CLTB (BioGRID) [PMID 36215168]; CLTC (BioGRID) [PMID 36215168]; CLTCL1 (BioGRID) [PMID 36215168]; CLU (BioGRID) [PMID 36215168]; CLUH (BioGRID) [PMID 36215168]; CLYBL (BioGRID) [PMID 36215168]; CMAS (BioGRID) [PMID 36215168]; CMBL (BioGRID) [PMID 36215168]; CMIP (BioGRID) [PMID 36215168]; CMPK1 (BioGRID) [PMID 36215168]; CMSS1 (BioGRID) [PMID 36215168]; CMTM6 (BioGRID) [PMID 36215168]; CMTR1 (BioGRID) [PMID 36215168].
TRIM67 interacts with CNBP (BioGRID) [PMID 36215168]; CNDP2 (BioGRID) [PMID 36215168]; CNN2 (BioGRID) [PMID 36215168]; CNN3 (BioGRID) [PMID 36215168]; CNOT1 (BioGRID) [PMID 36215168]; CNOT11 (BioGRID) [PMID 36215168]; CNOT3 (BioGRID) [PMID 36215168]; CNOT7 (BioGRID) [PMID 36215168]; CNOT9 (BioGRID) [PMID 36215168]; CNP (BioGRID) [PMID 36215168]; CNPY2 (BioGRID) [PMID 36215168]; CNPY3 (BioGRID) [PMID 36215168]; CNPY4 (BioGRID) [PMID 36215168]; CNTFR (BioGRID) [PMID 36215168]; CNTN1 (BioGRID) [PMID 36215168]; CNTNAP1 (BioGRID) [PMID 36215168]; COA7 (BioGRID) [PMID 36215168]; COASY (BioGRID) [PMID 36215168]; COG1 (BioGRID) [PMID 36215168]; COG2 (BioGRID) [PMID 36215168]; COG3 (BioGRID) [PMID 36215168]; COG4 (BioGRID) [PMID 36215168]; COG5 (BioGRID) [PMID 36215168]; COG6 (BioGRID) [PMID 36215168]; COG7 (BioGRID) [PMID 36215168].
TRIM67 interacts with COG8 (BioGRID) [PMID 36215168]; COL14A1 (BioGRID) [PMID 36215168]; COL18A1 (BioGRID) [PMID 36215168]; COL22A1 (BioGRID) [PMID 36215168]; COL6A1 (BioGRID) [PMID 36215168]; COL6A2 (BioGRID) [PMID 36215168]; COLGALT1 (BioGRID) [PMID 36215168]; COLGALT2 (BioGRID) [PMID 36215168]; COMMD3 (BioGRID) [PMID 36215168]; COMMD9 (BioGRID) [PMID 36215168]; COMT (BioGRID) [PMID 36215168]; COPA (BioGRID) [PMID 36215168]; COPB1 (BioGRID) [PMID 36215168]; COPB2 (BioGRID) [PMID 36215168]; COPE (BioGRID) [PMID 36215168]; COPG1 (BioGRID) [PMID 36215168]; COPG2 (BioGRID) [PMID 36215168]; COPS2 (BioGRID) [PMID 36215168]; COPS3 (BioGRID) [PMID 36215168]; COPS4 (BioGRID) [PMID 36215168]; COPS5 (BioGRID) [PMID 36215168]; COPS6 (BioGRID) [PMID 36215168]; COPS7A (BioGRID) [PMID 36215168]; COPS7B (BioGRID) [PMID 36215168]; COPS8 (BioGRID) [PMID 36215168].
TRIM67 interacts with COPZ1 (BioGRID) [PMID 36215168]; COQ3 (BioGRID) [PMID 36215168]; COQ6 (BioGRID) [PMID 36215168]; COQ9 (BioGRID) [PMID 36215168]; CORO1A (BioGRID) [PMID 33378226, 36215168]; CORO1B (BioGRID) [PMID 36215168]; CORO1C (BioGRID) [PMID 36215168]; CORO2A (BioGRID) [PMID 36215168]; CORO2B (BioGRID) [PMID 36215168]; CORO7 (BioGRID) [PMID 36215168]; COTL1 (BioGRID) [PMID 36215168]; COX15 (BioGRID) [PMID 36215168]; COX4I1 (BioGRID) [PMID 36215168]; COX5A (BioGRID) [PMID 36215168]; CPA4 (BioGRID) [PMID 36215168]; CPD (BioGRID) [PMID 36215168]; CPEB4 (BioGRID) [PMID 36215168]; CPNE1 (BioGRID) [PMID 36215168]; CPNE2 (BioGRID) [PMID 36215168]; CPNE3 (BioGRID) [PMID 36215168]; CPNE8 (BioGRID) [PMID 36215168]; CPOX (BioGRID) [PMID 36215168]; CPQ (BioGRID) [PMID 36215168]; CPS1 (BioGRID) [PMID 36215168]; CPSF1 (BioGRID) [PMID 36215168].